variants
Homo sapiens, Harmonizome dataset GeneRIF Biological Term Annotations

Set type: biological term
Association: gene-biological term associations from literature-supported statements describing functions of genes
Measurement: association by literature curation

Genes (2450):
SEPTIN11, FOXL1, MECOM, CYP24A1, SELL, CHERP, HERC2, ANXA6, DRD1, NKAPL, IGF2BP2, POU5F1, MNAT1, POR, CAMK1, LINGO2, GABRR3, ABO, HTR2C, IL5RA, NCF2, C1GALT1, HBS1L, HNF1B, JSRP1,
GATA3, PRKDC, RBFOX1, ROR2, FCN2, FRMD4B, CHEK2, NR4A2, ASCL1, CASP8, TNFSF10, SSTR5, ALOX15, NR2E3, MUC1, TAS1R3, TRIB3, SPACA3, PDCD6IP, ATP7B, TRPC1, SOD1, NEUROG3, TASP1, LCAT,
ANO3, PSCA, COL8A1, HIF1A, GRM6, ADAM12, MEF2C, HDAC9, MCHR1, PRKAG3, OLIG1, F7, EMX2, TLR3, SDHC, NR1I3, SLC22A2, PTGIS, GRN, ATR, SMPD1, NR3C1, SAMHD1, GABRA2, TSC2,
GSTA2, RAD50, COMMD1, CD36, SLC12A3, TNFSF4, KMT2C, ADH1A, LRP6, DDX18, OPRK1, LY86, CAMK2G, APOBEC3F, TNFAIP3, RAB3A, NRG1, HAX1, NDP, NDUFV2, MME, IRAG1, GNAO1, UBR1, ITGA4,
PPIA, ABCD2, SSX2, DCK, GHR, PPM1D, PRRX1, TMEM43, GAB2, DRAM1, HSD3B1, PCSK2, CNTNAP5, NR1H2, SRSF6, JUN, BPIFA1, MRAP2, FMO3, MASP2, ADRB3, BTD, NOS2, C9orf72, CHRNB4,
CEBPA, HLA-DPA1, FOXH1, IRF2, MIR145, GABRG2, XBP1, LEPR, NR5A2, POU4F1, PTPN1, CYP3A5, SCN10A, BCL7A, HTRA3, RASSF1, HTR3E, PTTG1IP, LOX, CPT1A, CYP2C9, GDF15, HCN4, SCNN1B, PDCD1LG2,
SIM2, IFNG, GSR, ABCA13, TRIM5, ABHD5, NUDT1, FBXW11, FEM1B, TRA, SLC4A10, PGC, TGFBR3, NPC1, VSX1, CHRNB3, CACNA1D, MCL1, CHRNA4, RHOB, EXO1, CXCL8, FZD4, BRAF, HLA-DQA1,
PYCR1, KISS1, NEBL, MC4R, IGF1, NELFE, LOXL1, GBA2, KIR2DL3, CELSR1, KIF3A, HLA-DRB1, SEL1L, AGER, CYP21A2, PROCR, SH2B1, PAFAH1B2, CGA, PSMB9, REST, CDKN1A, HSD17B12, RALBP1, CTSS,
PCM1, OLR1, CAMSAP2, CHUK, EPCAM, VAMP8, STX17, RAD51AP1, PLPP5, HTR1A, ACE2, GRK4, DNM1, PARP1, AOC1, CAPN3, CXCR3, DKC1, GSTO2, VIPR2, MICB, POLB, USH2A, ITGB1, ERAP1,
MARK4, SLC7A9, RUNX1, IL17A, CYP4V2, PML, BRD2, MIF, LST1, STARD3, TSC22D3, NLGN3, OGT, GPI, NMU, TP73, FGGY, TACR1, HLA-E, ERG, VPS13C, SFRP1, CALM1, LTBR, MIR148A,
ABCC2, ADORA3, DACH1, MS4A6E, RABL6, MSX1, CLOCK, DAOA, SPRY4, BDNF, KCNMA1, IL1RN, PLIN1, PF4, GNL3, CACNA1S, TNFSF11, SOX2-OT, IL4R, ITGB2, UGT1A7, KIR2DL5A, C3, HLA-G, TP53BP1,
MAOA, IFNE, ITPR1, ASIC1, GJA8, PCK1, NPSR1, ATG5, SREBF1, MIR191, PLA2G7, KLK6, POLR1H, GPR50, MUTYH, HFE, VANGL1, KCNJ8, NDUFC2, GUCY2D, PINK1, SELENON, ETS1, ERCC5, EPHX1,
MMUT, MRE11, TG, CSK, GJB2, SELP, MDGA2, LINGO4, SLC30A8, RASGRP1, HPGD, EPHA1, RAPGEF3, APOC4, HLA-B, DAPK1, ROCK2, CYP11B2, SULF1, CPB2, NLRP6, PROC, SLC7A7, ESR2, BEST1,
TMEM132D, TSC22D1, F12, STAT6, CYP4F3, FZD3, HMGA2, ZNF750, ALMS1, VRK2, TRPA1, PTPN2, F11, CYP3A4, PTCH1, C2, TCN2, GABRB3, TLR9, CYP17A1, BTK, IGFALS, NPAT, HCN2, CYP1A2,
SLC40A1, FN3K, CTNNA3, XYLT1, CDNF, NNMT, AR, MYO7A, ENTPD1, MIR2682, DRD3, GLO1, ARHGDIB, MMP3, GDAP1, MYOC, MYD88, CDK5RAP2, SLCO1B3, NQO1, DPYS, HINT1, FGF1, SNCB, MECP2,
IL12RB2, ACTB, CTCFL, TLR4, EYS, FGFR4, WWC1, POLR2J, GRK3, GIPR, RBBP6, TLR6, FAT4, CHD7, LIG4, ATP1A2, TRPM6, ARL11, NMNAT1, GSTP1, EPHA2, MAX, HCN3, SERPING1, CLCN2,
CHIT1, CTSH, COL3A1, NPHS2, PDE4B, RAD52, TLR10, PCBD1, ARHGEF5, CYCS, FABP4, MX1, ABCC3, TRPC6, ARHGEF12, HSD17B1, BMP15, KLK5, ATXN2, XPA, MB, ELAC2, C1QA, CSF1, MC2R,
ALDH2, OGG1, TMPRSS2, TNFRSF10B, IMPDH1, PPP1R13L, CASR, ARNT, COL11A1, SDHD, ADRA2B, SULF2, SLC22A1, CEBPD, TARDBP, TSHR, GHRHR, FAS, CCR7, NLGN1, IRF1, FHIT, CDA, TUBGCP6, CALY,
HMCN1, BHMT, TPCN2, FGFR2, ZNF214, NPC1L1, SDK1, CDKN2C, NCOA3, UPB1, FAAH, NLRP3, PJVK, PANK2, HTR5A, IL1R1, TOX3, TNFRSF11A, TSC1, TRAF1, EML4, TNFRSF1A, ASB10, PDE1A, APC,
SIRT6, COL17A1, ING4, CCL11, TCHH, MMAA, GNRH1, HBA2, CCL8, BCR, ABCG2, TGFB3, MFSD8, ROR1, SLC17A3, MT-ND4, PRSS1, CYP2A6, ADD1, TIMP2, GNB3, THBS1, IL21, STK11, CD320,
HOXA1, SYNE1, SYCP3, NR1H4, MARCO, ATF6, SERPINF1, TGFB2, COL1A1, PPP3CA, HOGA1, MYH7, JAK2, SAT1, VKORC1, ICAM5, FRZB, SOAT2, CACNA1A, FANCA, CENPI, BMP4, CACNB2, CISH, APEX1,
AURKA, IL17RA, PSMB5, MAGI2, MMP2, IL23R, DNMT3B, TNFRSF13B, CYSLTR2, DGKE, MELTF, CTNNBL1, CLDN14, F9, PDE9A, GRIN1, ST6GALNAC2, PAX8, CYP2C8, TNFSF12, SLC47A1, SLC46A1, AVPR1A, NAT2, FLT4,
FLNB, MOG, WFDC2, CYP2B6, MGAT5, DSPP, CLDN1, PRMT2, ERCC4, IL3, ALOX15B, GCK, SMN1, MYH9, TFF3, CACNA1E, APAF1, GJB1, SLC25A14, HEY2, HOXA@, ACTA2, EZH2, BRSK2, IL18,
SLITRK1, CRYGC, HBD, YY1, C1S, UMOD, SPAG11B, GRIK2, BCL11A, TBX3, GSDMB, FOXP1, ATIC, ABCB4, NFE2L2, LOXL3, THBS2, LPA, TIMELESS, FOXE1, CX3CR1, MTHFR, COQ2, ABCG5, SMPX,
CD58, IL33, IFNL3, GRM3, SIRPG, HTR3B, DPP10, MGP, FGG, MCPH1, LYZ, BCL2L11, KLC1, ADORA1, MITF, PPARA, KCNIP2, ADAMTS13, ALOX12, PCNA, HARS1, PSMB10, FKBP4, F2R, F13A1,
USF1, SLC45A2, CSMD1, NHERF2, MIR214, ADH6, RPA3, PPP2R2A, TBX1, TREX1, RYR1, MANEA, SOX3, CEP290, SEC23B, GBA1, NR1D2, MFRP, SIGLEC14, LPO, NOS1, SSTR2, PLCE1, MRC1, PTPN11,
IRS1, SLC34A1, IL17F, CALCRL, MTNR1B, DNASE1, FCRL3, CIMAP1A, ABCC8, G6PC2, HSPA5, CSNK2A1, GRK5, ERCC6, CSNK2B, SLC30A4, HTR3A, F3, KLF11, LHCGR, NSD1, PAX9, MYO9B, FOXP2, SCN9A,
PPARG, DMRT1, SCO2, SLC8A1, LY9, SLC22A5, CASP7, BIRC5, IRF5, BANK1, LSP1, SERPINA7, CCL1, ACADM, AQP9, CD46, BMAL1, ARTN, TNFSF13B, DCLK1, GREM1, UBE2L3, ASPM, MAPK1, ADH5,
HLA-F, BMP8B, MEP1A, LEP, SEMA7A, HS1BP3, STK39, MYO15A, KRT12, DLGAP1, TFAP2B, XIAP, ATG10, CDH2, CYBB, GABBR2, TM7SF2, PXN, PPP2R5E, MTARC1, RARA, LBP, UGT1A8, DRD5, ARHGAP29,
CYP4A22, NR1I2, MIR499A, BARD1, PON1, FGF3, CCKBR, CP, NR1D1, SPRED1, MLH3, NGF, B2M, ABCC11, CHIA, CPA1, NPY, RARB, PITPNB, USP24, FECH, PDYN, CSNK1A1, NPPA, POLI,
PRDX2, CRYZ, DCSTAMP, PLD3, TWNK, MSMB, AAAS, PTP4A1, ABCB6, SMYD2, PRKACA, CRISPLD2, NR3C2, ALDH1A2, HBB, NRAS, FLT1, TAP2, STING1, OS9, NQO2, PTCHD3, NRGN, TRIM37, ALPL,
MADD, GIGYF2, KAT2A, MYB, PDE11A, OPN3, TFB2M, FCER1A, SIRT3, GGCX, APOH, PLOD1, UGT2B15, LAMB1, MED12, KIAA1671, TYRO3, NOS1AP, PARL, CLCN4, NIPBL, RORA, NCR3, DRD2, G6PD,
SLC19A2, INSIG2, ABCC4, TPO, GATA4, WAPL, NOD2, OLIG2, UCHL1, SULT2A1, INSR, VCP, SNIP1, HTR2B, LPIN1, APOA5, CDKL5, HTR2A, TOLLIP, HNF4A, KLK10, DIO2, KCTD13, TNFSF13, ARNT2,
GPX3, GPC6, CCR5, FUS, CELA3A, MGAT1, CALCR, EDA2R, PPP1R3B, NCOA4, UGT1A, FOXO3, ICAM1, TAC3, ARRDC4, ORM1, CHRNG, IGFBP3, GALR1, CDKN2B-AS1, OGN, TERC, SLC22A6, NANOG, GGH,
H1-5, TPM1, NR4A3, MPO, GAA, ELN, DTD1, ACTN1, ZNF432, GRIN2B, CFHR1, ADAMTS9, FXN, GSTA1, VAV2, ADRB1, ABCA7, LOXL4, CIBAR1, MTOR, IL2, FOS, NCS1, LRP5, APOB,
MBD4, RWDD3, MSTN, BTNL2, DPP4, RAP1A, BAK1, SLC10A2, IRS2, CAT, RELA, ATP8B1, ABCB11, EXOSC7, ALAD, SLCO3A1, GAS6, MUC5B, KCNE2, ZAR1, GRIA4, IL27, CDKN2A, DHCR7, MTR,
HLA-C, MYLK, GPC3, AMHR2, CLPTM1L, SKI, DVL3, POLG, GPCPD1, SSNA1, CCKAR, PRDM1, ROCK1, TCF7L2, VIM, WNK1, NANOGP1, ATP2B2, PROZ, ODF4, SLC26A6, CD19, SCRIB, MIR126, ROBO2,
CBR3, TAF1, APOBEC3H, CD244, KLK14, SIM1, KSR2, DSG1, DHDH, TAS1R1, SECISBP2, PRRC2A, DBI, CCL3L1, XAF1, SLC47A2, SKIC2, MAPK3, VDR, TYMS, SLC3A1, IRGM, ATP2A2, MYPN, NES,
TSHB, XRN2, ADAM33, NOX5, SGK1, FADS2, ITGAL, LTBP2, RNASEH2A, PRMT3, HYAL2, IGF2, KLF10, FGF8, CXCL12, PNPLA5, ZNF365, CYP11B1, TRPM5, CNPY4, TRPM2, NOTCH1, GNA15, STAT1, SLCO2B1,
CYP2J2, CNTF, GTF2H5, TMEM18, CD247, TFE3, TFAP4, ACKR4, CCK, CETP, SETMAR, ABCC12, NFIA, MST1R, DOK7, MVP, IFNAR1, ST8SIA1, TFB1M, PYY, RPS3A, DRD4, NOTCH2, TGIF1, SEZ6L,
GLYCAM1, NLGN4X, S100A4, GPX4, ODC1, PSMB6, FCGRT, CHGA, TPP1, PRSS3, ORMDL3, MAT1A, HSD17B2, NACA, AKT2, HS3ST3B1, MT-CO1, ABL1, MAP2K5, TNF, FPGS, CAVIN4, CHRNA3, HNF1A, APOA4,
ESYT3, PRKAR1A, ADAM17, POT1, ADAM15, PTGER4, PCDH11Y, AARS2, ATP6V1B1, SPP1, TTN, ADGRL3, TBX18, PROKR1, SLC6A3, NAT1, PDZK1, CITED2, NRXN1, EDN3, STBMS1, LGALS9, EGLN1, HSD17B6, OPRM1,
PRDM16, CDKN1B, CSMD3, PARG, SIX6, CEBPE, KCNA5, ZPBP2, FGB, SCN2A, GSTM3, GABBR1, GAL, CWF19L1, CXCR1, TRDMT1, CFB, DLK1, PDE8B, IFIH1, F2RL2, FARS2, FOXO1, IL7R, NDST4,
ZNF468, NRG3, SDHA, BMP7, NEDD4L, ITGB3, KCNH2, STRN3, CCL7, ACP1, KL, COL4A5, ZFP36, SLC25A25, COL26A1, HDAC3, CHAT, NTSR1, PRPH, STS, NTS, GP6, CD14, SELE, FSCN1,
HSD11B1, RP2, SLC23A1, SOX5, TBX6, NUF2, GJA4, ALX4, CHGB, TPH1, KIAA0319, LIPH, SOHLH2, SOX10, FOXA2, PAX3, CRTAM, GLI3, CDKN1C, GDF5, RNF114, SOCS7, PRKAB2, NCOR1, CRHR2,
KCTD11, PLP1, FTO, SRR, KCNMB1, CD38, CXADR, TMPRSS15, ADH1B, PODXL, RAET1E, MCM9, ARMS2, LTBP4, KIR3DS1, NXNL1, CLRN1, SDHB, PDHX, KHDC3L, CYP1B1, PLG, RASGRP4, HPCX, AEBP1,
HLA-DQB1, CD59, SRD5A1, CYP4F2, POFUT4, TFRC, GSK3B, LIN28A, NUCB2, SLCO1B1, PNMT, MSH3, GSTO1, TSPO, DDB2, POMC, ARID5B, ACSM3, FGF20, PMAIP1, SGIP1, CD28, GP1BA, LBX1, NFKB1,
DAB2IP, TAFAZZIN, HBG2, HP, TREM2, BCL2L12, DGKK, SFTPC, SPRY2, CAB39, TAS2R38, RUNX2, THAP1, CYP27B1, S100A10, CCNL1, BRD1, WWOX, TERF2IP, FBN1, HCP5, GRM7, HTR6, AKT1, CTCF,
GAK, PBX1, RGS6, KDR, APOL1, DLEU1, SERPINE1, NLRP7, IGF1R, PROKR2, PSMB8, TBXA2R, COL9A2, SPINK5, NXPH1, S1PR1, GRIA1, PIK3CA, PEX6, MAPK12, TCF4, IL9R, TMPRSS6, PPP1R3A, VPS35,
YTHDC1, GH1, F2, MBNL1, MACC1, ACSL6, PTGDR2, BIN1, KLB, MMP7, ATXN3, HS3ST3A1, HSD17B7, DSP, TMSB4X, WLS, MAD1L1, PRF1, ACAN, CFAP91, NCAM1, MID1, FSHR, SEMA3F, BCHE,
FMO1, TP63, FSHB, ZNF644, PRDX5, PTGS2, SLC1A2, TNXB, MMP10, MIR34B, UNC13D, PTPRC, CHI3L1, KLF6, DPP6, CHD2, MAPK14, HLA-A, SLC18A2, ARSA, ADD3, SOCS3, LRP2, GRIP1, GNAL,
SLC6A5, ADCYAP1R1, CARTPT, CYP19A1, CD44, MMP9, FKBP5, FOXO4, HMMR, HLX, EPAS1, CRTC2, ASIP, CCL5, PDCD10, MC1R, PPARGC1A, TBX22, CHDH, ATG7, NR0B2, KRT80, GOPC, BBS1, SHOX,
KITLG, COL18A1, ADM, HTR3D, STX1A, FOXP3, ATF7IP, GPSM2, MFF, CCL20, WDFY4, CREM, ABCD1, MS4A4A, NPAS3, PALB2, CAV3, WNT3A, SERPINA3, GRID1, CKM, SIRT1, SP110, GCLC, GRM4,
CGB3, GLS2, PTK7, ARID1B, SEPHS1, NTRK2, NCOA7, CRB2, LAMA2, NAA25, BRSK1, CKS1B, KISS1R, GRIN3A, TIRAP, NCOR2, MIR30C1, KRT19, AXIN2, HK1, IRF7, LALBA, CDKN2B, ANG, EIF4G1,
UBE2E2, OXTR, DHRS4, SCNN1A, TDG, RAC2, CNDP1, ESCO1, TGM3, MAOB, POU4F3, DCX, ALK, ANTXR2, HES1, COL1A2, TRPV4, AKAP3, UGT2B17, PTEN, RFC1, ATP13A2, TLR1, SP8, MIR96,
ZCWPW1, ELMO1, EPHB6, KRT8, CASP1, CAV1, PPP2R1A, PSMD3, GNE, BMAL2, SOX17, CTRC, FASLG, GFRA2, TREH, CUL5, HSPB1, F10, GALNT8, P2RX4, HOXD@, IL6, MS4A1, CDX2, MIR7-1,
NEUROG1, TNFRSF11B, SCN8A, LCT, TCOF1, ABCC9, SCGN, PKD1, BZW1, LIPC, P2RX7, CSTF2T, ADIPOR2, TIMP3, TIMP1, FCGR2A, UGT8, UBA1, HLA-DQA2, ENPP1, WNT9B, EEF1A1, SLC29A3, SCD, PRLR,
DLG1, ERCC2, TOP3A, GALE, MAF, HTR1B, IL2RA, DUOX2, H6PD, PTPRD, ASGR1, GPC5, ZNF804A, COL4A1, TMLHE, DSG3, DBH, CHRNA6, HLA-DRB5, RGS4, POFUT3, FABP1, NAMPT, CEBPB, ZNF350,
CCNH, GDNF, KIR3DL1, CILP2, RXFP1, CELF6, CHM, MTARC2, CYP7A1, CHEK1, ERAP2, GABRR2, JAG1, F13B, GSTM1, IL15, PLXNA2, MAVS, NR2F2, SERPINA12, CLU, RYR2, GALT, GALNT12, HHIP,
EN2, FOXC2, LRP8, SHANK3, HOMER1, ANTXR1, MYT1L, SLIT3, TERT, HBA1, CYP2E1, CD33, SIGMAR1, FBLN2, CDC25B, HOXB13, SYN2, TRAF3IP2, HSPA4, LPL, MIR21, MAML1, CTSB, SEMA3D, SULT1A2,
CAV2, CXCR2, QKI, GABRR1, SHMT1, NTRK3, CARD9, AS3MT, GSTCD, IRF8, SLC23A2, RETN, RB1, TMPRSS3, CXCR5, HTR7, SEMA3A, ANKRD6, CNR1, IL11, ATG16L1, CASP10, GLRA1, ADH4, HLA-DRA,
TNFRSF13C, SLC2A1, ELANE, NOD1, MIR183, APOA2, MUC6, ACACA, IL6R, RNASEL, CCND1, NDUFA1, CLSPN, SDCCAG8, UCP2, CRYGD, TBXT, EFEMP1, HLF, SREBF2, ANGPTL3, CFHR5, SDC2, BCL2L1, FGF2,
XRCC1, KCNE3, CANX, DKK1, PCBP1, SLC25A27, TYRP1, TOR1A, POSTN, DDC, ACTC1, HLA-DPB1, INHA, PDE4D, FTL, GALR3, MSH6, CDH1, AHSG, PRKCB, MET, MERTK, C5, PAM, MIR335,
TGM1, MLH1, SP1, MTDH, DNMT1, OASL, PCSK1, TBX4, PLCB2, CACNA2D1, HACE1, KLRG2, MMP13, FGA, UGT1A1, ALDH3A2, ANGPTL4, SLAMF7, KCNK16, CYP2R1, CASP5, FLVCR1, GAS1, HTT, MEIS1,
IL12B, FOLH1, OPTN, IL22, LMO1, CAMKK2, FGF10, STRADA, ALOX5AP, KLK3, CALR, SYNJ2, MTHFD1, RNF186, BRCA1, STK17B, CD24, SPAST, AIF1, NR1H3, IRX3, ANGPT1, TOMM40, CHRDL2, EPPIN,
ANGPT2, IL10RA, P3H2, RHD, VEGFA, COMT, MAD2L1, RREB1, SLC11A1, ABCD3, PRPS1L1, SH2B3, TJP1, CEL, NTF4, APOA1, INPPL1, CRHR1, CXCL5, IFI16, HOXB1, FAM53B, ADCYAP1, LIPI, ADAM10,
ZDHHC8, DDX6, UMPS, ANXA3, ANKK1, TAS2R16, SEPTIN12, CHRNB2, COL4A4, TAFA2, GJB6, SPINK9, DPYD, COCH, CRP, PRNP, LY96, GSTT2, APOC2, SCARB1, TGFBR1, ADH1C, CIITA, JAZF1, MYC,
PSPN, LAMA3, TBX21, ALDH7A1, PDCD1, SCNN1G, TTC12, RAF1, SLC26A4, APOBEC1, EXT2, COL6A5, DTNBP1, FCGR2B, ALDH5A1, GJA1, MBL2, CSPG5, CUBN, PSEN2, BLK, RELN, STAT3, FEZ1, H1-2,
RABGAP1L, XYLT2, SHH, TGFB1, SELPLG, RHCE, HMGA1, AVPR2, PLD2, RCN2, ADRA2C, CDK7, DNAAF4, SMAD3, RCAN3, RDH12, CD8B, OAS1, RNF212, LTC4S, ARAP1, CYP3A7, ELAVL1, HBG1, LTA,
ALDH18A1, DHFR, EDNRB, BRCA2, MAPKAP1, CCM2, VWF, AGT, LAMP2, RGS2, ATP7A, FCGR3A, PRX, HEXB, SLC28A2, GHSR, ZIC3, LMNA, TBX2, CARD14, STAB2, APLN, RBP1, PGAM5, HECTD4,
APOC1, P2RY12, SMAD7, ACE, CARD8, TFR2, AFP, CALHM1, SFTPD, SOD2, ACHE, NPHP4, DHFR2, MCF2, CTLA4, GSTT1, BNIP3, CDKN2A-AS1, BCO1, HAVCR1, SOD3, BAG1, GPR85, EGLN2, IRF6,
DCTN4, MMP1, GNAS, RRM2B, HNRNPUL1, GLDC, AGTR1, KIRREL1, GDF9, TPH2, SCN4A, PICALM, PRODH, GHRH, ERBB4, PER3, SRSF3, CCL22, HCN1, CASP9, IL3RA, MESTIT1, ASGR2, TF, GLA,
KCNK2, RET, IL20, TNFRSF1B, AQP1, TNNC1, PI4KA, SELENOP, BHMT2, TNC, CREBBP, HAS1, GC, AVP, TRIB1, FLG, LTA4H, GZMA, REG1A, PSMD9, PCSK9, NRXN3, SLC4A7, GAD2, ITPA,
PRDX3, E2F1, LIMD1, COMP, DFFA, ITGA10, MSMO1, AHCYL1, PKLR, BNC2, VCAM1, HTRA2, CRB1, ZFPM2, PHF3, IMPA2, XG, PNPLA4, CYP21A1P, CYP4A11, CHRNA5, SF3B1, CTNNA2, CABYR, NR0B1,
TYR, RXRA, CFH, PEX19, UCP3, CCDC26, CFHR3, PLA2G4C, PRKCZ, LUM, CYP26A1, PTX3, MYH6, COL9A3, HSPA1B, FZD6, SLC22A3, DGKH, RTEL1, F8, SPINK1, SYNE2, APP, UCP1, FTH1,
DCDC2, RBM5, WDR36, TRAF6, PDGFRA, SULT1A1, LRRK1, CRY2, FAN1, PAX1, VAV3, BTBD9, COL4A3, ROBO1, KRT3, ARG1, SHANK2, TRPC4, RASGRF2, OXT, HES6, IDO1, MMP8, MDM2, PRL,
EPHX2, HLTF, ANXA5, SHBG, ERCC3, IDE, MORF4L1, OSBPL10, SNCA, CRPPA, SCN5A, PRKAA2, PAX7, SLIT2, SFTPA1, PPARD, SUMO3, IL6ST, OPRD1, COL21A1, ATF3, CR1, SLC39A5, SOX6, APOBEC3G,
EGR2, NEUROG2, IKBKG, CDK2, IL23A, ANKHD1, AQP4, ESR1, PON2, FABP3, HSPA1L, XPC, MN1, RIPK2, PACRG, SERPINB5, PLA2R1, EP300, KIT, GCHFR, ABCC5, SIRPA, STAT5B, ABCB1, ENAH,
CD70, RPTOR, CYP2D6, FGFR1, PRRT2, SNCAIP, TNIP1, PNRC1, EWSR1, APOC3, KRAS, BCKDHB, GJB4, PCTP, SCARB2, NOTCH4, CYSLTR1, SORL1, HMOX1, CYP2C19, XRCC5, RAPGEF4, PRKCA, ATM, EPOR,
PDCD6, WNT10B, PIN1, DLGAP3, NPY1R, GHRL, IRS4, ACVR1B, LIPG, FHOD3, TRPM8, ACTN4, ADH7, BRIP1, FTSJ1, CEP41, VCAN, FSIP1, BMPR2, TH, DPYSL2, S100B, ITLN1, GATA6, HCCS,
LMNB1, CLN6, KCNJ2, KIR2DL5B, LGALS3, XRCC3, MYL2, FGF5, IL13, PIP5K1C, MGMT, SLC41A1, SLC22A4, PTPN22, PDX1, NCSTN, EGFR, CHPF, RUNX3, CEACAM1, ERBB2, MDM4, SSX1, CNTNAP2, GNA12,
BACE1, TTR, CCL2, SERPINA1, GJB3, LBR, NOTCH3, UBQLN1, TP53, CLEC16A, ECSCR, MIR146A, ICOS, BAX, BLM, ABCG8, MAPK8, IRF3, MIR34C, HDAC8, AHI1, ZFP57, FCGR3B, TMEM106B, HRH1,
PTGS1, MLC1, JAK1, PRICKLE2, LYPLAL1, HAGH, SRD5A2, ACKR1, MIR137, GALR2, CCN2, IMPDH2, ITGAM, BNIPL, RARG, HTR4, NOS3, ACVRL1, ADIPOQ, ZEB2, IREB2, GTF2H4, ARL13B, STMN1, CCR2,
FMR1, IL1B, CACNG6, RPL15, GRM1, GFPT1, KIF11, HSPA8, TNFSF15, CD22, FUT2, RBFOX3, HGF, BTN2A1, CLCNKA, CHRFAM7A, LDLR, PAH, KLK2, SS18, LIN28B, APOE, DDIT3, KCNJ11, GRIA2,
NDEL1, ITGB4, IL12RB1, CAPN10, RPS19, TGM2, ARMC10, C7, OCLN, AMH, MSRA, AGXT, SLC2A10, IRX4, GPATCH8, TGFBR2, IKZF1, PGR, BRMS1, MS4A2, HDC, CYBA, ANKH, NLGN4Y, NPAS2,
ANK3, KRIT1, VHL, MAT2A, CDKAL1, CFTR, COL7A1, GPAT4, FADS1, AURKB, IL10, ELP3, SPARC, WNT4, OPRL1, GSTM2, KRT1, MTMR14, SLC22A12, RO60, CFI, STAT4, DCC, TLR7, SERPINB3,
SLC19A1, LINGO1, KCTD15, CD2, TSLP, CREG1, PRKN, LTF, XRCC2, MMAB, MAPT, CYP11A1, TPMT, HTRA1, SEC16B, TACC1, ABCA1, MC3R, KIR2DS4, IMPG1, MAP3K5, TNFSF14, ADAM9, COL5A1, ITCH,
GAD1, CCNE1, ERLIN1, WT1, NEWENTRY, IL36RN, SLC2A9, P2RY11, IDH1, MIR130B, ABCA3, PTGDR, GPX1, RTN4R, DCTN1, FANCG, SERPINA10, IL31, CCL3, SLAMF1, SOX2, RMI1, AKR1C3, CD2AP, PEAR1,
KCNK10, SLX4, IRAK4, MYOCD, VAX1, CACNA1C, ING1, SLC15A4, EGF, TNFSF8, KCNE1, PARK7, XRCC4, MAT2B, CD209, TRIM63, RPGRIP1, MSH2, GRIA3, CNPY3, SLC6A2, IFNA1, KRT18, NPHP1, EPHB2,
MIR196A2, CPT1B, CTSL, F5, DEFB1, TLR5, NFKBIA, CDHR3, WNT10A, ADA, OCA2, NKX3-1, CRADD, DENND1A, CEACAM5, PER1, NUMA1, AMACR, C1QTNF3, POU2F1, NFASC, PITX2, KAT2B, STXBP2, UGT2B7,
MACROH2A1, PRDM9, LRRC7, ARHGAP24, THBD, BRD7, ERCC1, GCKR, SNAP25, HHEX, KCNE5, NBN, BAG3, RNU1-1, AICDA, PSEN1, KCND3, PIK3R1, FOXF1, HSF4, MIR182, KCNH5, DISC1, HRH4, CNDP2,
PROS1, ALKBH3, CD4, CBS, CDK4, SLC17A7, DMD, TNFRSF6B, CRLF1, BRAT1, PROM1, SORT1, ADIPOR1, ALOX5, MPZ, HIF3A, SERPINA6, PLS3, PKP2, SLC14A1, DMBT1, EIF2AK3, NKX2-5, CDH13, C4A,
IL4, GLI2, TLR2, ZFP36L2, BMP2, CPT2, PHLDB1, TPM2, LRP1, INS, FOXD3, CYP1A1, TACR3, RAD51B, DROSHA, SLCO1A2, HMGCR, SCN3A, PAX5, FAM167A, POU5F1B, BUB3, LHX4, COL2A1, CST3,
FABP2, FMO2, MTNR1A, ADAR, NRTN, CNTFR, NLRP2, GLYCTK, TYK2, ASMT, ABCC1, SLC28A3, SERPINB4, AGGF1, MKNK2, UGT1A6, PCARE, GAMT, NPHS1, BICD1, AXL, SETBP1, USP40, PTPRA, SCN1A,
KMT2A, SMAD4, CSF2RA, SFTPB, PNPLA2, OTOF, TRPM3, OCM, SLC25A12, ABCA4, GATA5, CACNA1H, GPBAR1, MTRR, ADRA2A, RAD51, BCL2, SLC8A3, HSPA9, SLC6A4, PAX6, RAP1GDS1, TFAM, NPY2R, DEFB103B,
NPPB, LRRK2, HSPA1A, CEACAM6, MYBPC3, E2F2, AHR, SMARCA2, HAVCR2, MSR1, MPP1, IGFBP1, MYH11, MEFV, PROK1, COL12A1, MSH5, CNGB3, ADCY5, ROPN1, CD274, NLRP1, ACACB, THBS4, IBD5,
DICER1, PLEKHA1, NEFL, CHRD, SNRNP200, HTR3C, SOAT1, CLEC4M, PLXNA4, DLG5, IL2RB, CDC73, SMAD2, SFTPA2, UGT1A9, AOX1, CLCN1, COL4A2, NCOA1, KCNQ1, CXCR4, RP1, CTSC, SETD1A, DYNC2H1,
POLK, BTC, SIAE, GCH1, MAGEE1, CCR6, VIP, EDN1, FST, PEX1, PHOX2B, IL1A, TAS2R31, CTNNB1, NF1, TPI1, RAC1, ADRB2, TEK, ADORA2A, PON3, SLC22A11, CRY1, PNPLA3, MSH4
